Leukemia_Bogni06_68genes
Homo sapiens, GeneSigDB

Table 1. Candidate genes associated with t-ML development after ALL treatment among 228 B-lineage patients  We found 68 probes in common using a cumulative incidence regression model and a Cox regression model to define probes significantly associated with time to t-ML development (=0.01). Probeset: probe set name. Description: Gene annotations for the human U95A chip  available at http://hcapps2.web.stjude.org/hcnetdat/affy/u95Av2.php Relative expression of the probe set in those who did develop t-ML compared to those who did not. P-value for the  2 test.

Tissue: Leukemia
Study organism: Human
Platform: affy_HG-U95Av2
Source paper: PMID 16341039, Table11

Genes (65):
CXCR1 SLC35G6 SEC62 S100A2 H4C3 RPL11 VPS52 RXRB SEMA6C CFP ACOX1 RFNG DDX17 SLC25A6 BTN3A3 GABRB1 SDK1 TNFRSF10B EPB41 CD2AP RPS27A CDK8 KLRC1 EFNA2 PPT2
5S_RRNA NKTR FMO6P SRSF8 SRSF6 PGK1 PAX5 MPST SGPL1 NR2C1 ZKSCAN5 CDH2 FLNA DDR1 RGL2 SEC24A PIM2 SNORD58A HLA-DQB1 CCNG2 CLPP CCND1 D87015.1 ZFYVE26 MRPL28
CCNG1 HP FSCN2 PREP IZUMO4 EFEMP1 DNAJA2 ATF6B SLC10A1 TBC1D5 FBXO21 MYB NPR2 COA1 MAP2K1
